# DLX1 (distal-less homeobox 1)

Organism: Homo sapiens
Source: ChEA3, GTEx co-expression library
Content: the 300 genes whose expression follows the factor's most closely across GTEx samples

Co-expressed genes (300):
GABRA3, PNMA2, NAP1L5, MAP2, PNMA8B, SMIM10L2B, PNMA6F, ATCAY, ADGRA1, GAP43, GAD1, C2CD4C, SYNGR3, TMEM196, VWC2L, PRKAR1B, CNGB1, B4GAT1, GRM7, VSTM2A, PCDH19, UCHL1, RAB6B, KCNC2, SMIM17,
GRIN2D, NRSN1, RAB3C, FBLL1, ELFN2, MORN4, ELAVL4, GRIN3A, C2orf80, LY6H, CAMK2N1, SHANK1, BEX5, PLPPR5, NRG3, SEZ6L, GPR45, PABPC1L2B, LINC01930, DCX, VSTM5, YWHAH, ZDHHC22, LIMK1, IDS,
NALF1, TUBB3, TMEM130, NAP1L3, FAM120A2P, PNMA3, SOX1, VSTM2A-OT1, RTP5, ASIC2, NGB, SMIM10L2A, MLLT11, C1orf216, FAM81A, MAP1A, DPP10, DLX2, HSD11B1L, PACSIN1, PGM2L1, UNC5D, LRFN5, TMEM132D, SYT13,
DACH2, INSM2, KCNC4, TAGLN3, CCK, BEX1, GRIK1, CCDC184, SULT4A1, PNMA5, SEPTIN3, TUBB2A, DPF1, MIR137HG, GNG3, EFNB3, PNMA8A, CNTNAP5, INPP5F, NCAM2, BRINP2, PTPRD-DT, STMN3, TMEM59L, RTP1,
LINC01234, CTNNA2, APBA1, YWHAG, RTN3, MAGEE1, CALY, KIF3C, LINGO1, SYP, ACOT7, PABPC1L2A, INA, LINC01166, FAIM2, NRSN2, SNPH, AGBL4, CEP15, CSRNP3, OLFM1, CNTNAP2, LRRTM4, TAFA2, CDK5R1,
ASTN1, GABRG2, BEX4, CSMD3, SYN1, DOK6, BRSK1, PRDM12, NPM2, GNB1, GDAP1L1, CELF4, ELAVL2, STOML1, MOAP1, KCNIP4, ADGRB1, NCS1, LRFN2, PHF24, GPRASP2, CELF5, ERC2, CASKIN1, KIF1A,
JPH3, NRCAM, FDX2, WSB2, PTPRN2, AIRE, ATP1A3, PFN2, EPB41L1, GLRB, SLC4A10, SLITRK1, SORCS3, PLPPR3, FXYD7, CAMK2A, PNMA6A, DLG2, SCG3, KIF5A, DSCAM, GPRASP3, MAPK10, SERPINI1, CHRNB2,
BHLHA9, CTXN2, LRRC4C, NAPB, GABBR2, KCNIP1, FBXO41, GPRIN1, KCTD16, NGRN, RAB3A, RIMS3, NANOS3, BRINP3, LRRTM2, KCNQ3, ATXN7L3, CREG2, SV2A, SHISA9, FAM163B, SLC9A6, TCEAL7, PTPRT, NYAP1,
ARNT2, SYN2, ATP6V1A, CDK5, NDFIP1, BRD3OS, SVOP, BEX3, TSPYL4, PREPL, DEAF1, ARL6IP1, LRRC4B, CALM3, SCN3B, SLC22A17, CBLN4, LINC01476, MDGA2, CNRIP1, SLC35F1, HPCAL4, RNF11, PHYHIPL, ARF3,
NELL1, NECAB2, CSPG5, FRMPD4, CBLN2, FGF13, PAK3, C11orf87, KIAA1549L, WDR7, LINC01122, CACNG3, DLGAP2, HAP1, CHST1, CTNND2, EPHA5, NORAD, FMN2, PRKACB, KBTBD6, NSF, CDK5R2, MAP2K4, LANCL2,
SCOC, MPPED1, BMERB1, KIF3A, BEX2, AASDHPPT, CSMD2, GDAP1, CHN1, DNAJC6, LASP1NB, VAMP2, PPP4R4, FSD1, MGAT5B, NECAP1, STK32C, PITHD1, SYT17, MAP7D2, TAFA1, PIANP, SHISAL1, CACNG7, BRINP1,
CDH9, GRIA3, RAB6A, PODXL2, GET1, ATP6V1C1, LSAMP, NAP1L2, PPFIA2, SERP2, RASL10A, AJAP1, PRXL2B, FNDC10, PPP5D1P, TMEM17, AK5, UBE2V2, MCHR1, FAM169A, SLC6A15, MAP3K10, SHANK2, PDXP, NKIRAS1
